Transcription factor: AT1G36060
Species: Arabidopsis thaliana
Database: AGRIS AtRegNet

DAP-seq targets, PMID 27203113 (641):
ABCB1, ABCG5, ACA10, ACR7, ADS2, AFH1, AFP2, AGF1, AGL96, AGP9, AHL20, AKRP, AMR1, ANL2, ARPN, ASPGB1, AT1G01453, AT1G01471, AT1G01980, AT1G02180, AT1G02460, AT1G02810, AT1G03520, AT1G03830, AT1G04660,
AT1G04800, AT1G04930, AT1G05135, AT1G05270, AT1G07280, AT1G07795, AT1G11360, AT1G11930, AT1G12050, AT1G12570, AT1G14590, AT1G14930, AT1G15670, AT1G15825, AT1G15830, AT1G15840, AT1G16510, AT1G17410, AT1G17620, AT1G18360, AT1G20680, AT1G20970, AT1G22330, AT1G22767, AT1G24485,
AT1G25320, AT1G25530, AT1G26240, AT1G27090, AT1G27100, AT1G27210, AT1G28390, AT1G29160, AT1G29470, AT1G30730, AT1G30870, AT1G31090, AT1G31310, AT1G32290, AT1G32630, AT1G32975, AT1G35200, AT1G36095, AT1G36150, AT1G36395, AT1G37036, AT1G44191, AT1G45163, AT1G48590, AT1G49650,
AT1G50660, AT1G53163, AT1G54260, AT1G54420, AT1G55152, AT1G56100, AT1G56500, AT1G56670, AT1G61730, AT1G62010, AT1G62450, AT1G62500, AT1G62981, AT1G63480, AT1G63550, AT1G63830, AT1G64618, AT1G65710, AT1G66235, AT1G66870, AT1G66910, AT1G67035, AT1G67570, AT1G68440, AT1G69950,
AT1G70990, AT1G71170, AT1G71520, AT1G72240, AT1G72460, AT1G72530, AT1G72580, AT1G72600, AT1G75710, AT1G76610, AT1G76670, AT1G76870, AT1G77200, AT1G77680, AT1G77880, AT1G78040, AT1G79245, AT1G79630, AT1G80130, AT1G80580, AT2G01008, AT2G01023, AT2G01480, AT2G01680, AT2G01790,
AT2G01920, AT2G01970, AT2G02061, AT2G03080, AT2G05290, AT2G05580, AT2G05590, AT2G10602, AT2G12630, AT2G13440, AT2G13990, AT2G15880, AT2G16760, AT2G18670, AT2G19410, AT2G19806, AT2G20110, AT2G21130, AT2G21230, AT2G22180, AT2G22270, AT2G23690, AT2G25130, AT2G25760, AT2G27310,
AT2G27580, AT2G28085, AT2G30830, AT2G31940, AT2G32350, AT2G32380, AT2G32710, AT2G33205, AT2G33550, AT2G34970, AT2G35430, AT2G35580, AT2G36090, AT2G36815, AT2G37660, AT2G38070, AT2G39975, AT2G39980, AT2G40760, AT2G41750, AT2G42320, AT2G45620, AT2G46630, AT3G03270, AT3G03440,
AT3G06130, AT3G07120, AT3G07320, AT3G07340, AT3G08520, AT3G09032, AT3G09060, AT3G09430, AT3G09980, AT3G10760, AT3G10986, AT3G11180, AT3G11591, AT3G12760, AT3G13229, AT3G13560, AT3G13845, AT3G13880, AT3G14480, AT3G15250, AT3G15470, AT3G17580, AT3G18360, AT3G19020, AT3G19320,
AT3G19920, AT3G20390, AT3G20978, AT3G21215, AT3G21320, AT3G22410, AT3G22540, AT3G22560, AT3G22800, AT3G23370, AT3G23750, AT3G24600, AT3G25630, AT3G25990, AT3G26130, AT3G27640, AT3G28160, AT3G28321, AT3G28330, AT3G28630, AT3G30415, AT3G31314, AT3G33055, AT3G33058, AT3G41979,
AT3G44140, AT3G44950, AT3G48460, AT3G48510, AT3G48550, AT3G49210, AT3G49630, AT3G50140, AT3G50685, AT3G53840, AT3G54000, AT3G54802, AT3G54940, AT3G56770, AT3G57070, AT3G57120, AT3G57400, AT3G58630, AT3G59052, AT3G60980, AT3G61420, AT3G61920, AT3G63095, AT4G01400, AT4G04601,
AT4G05500, AT4G05556, AT4G07915, AT4G09360, AT4G09649, AT4G11950, AT4G12050, AT4G15740, AT4G16040, AT4G16563, AT4G16790, AT4G17840, AT4G21140, AT4G21213, AT4G21437, AT4G22020, AT4G22290, AT4G23520, AT4G24610, AT4G24970, AT4G25920, AT4G26030, AT4G26540, AT4G28080, AT4G29020,
AT4G29030, AT4G29240, AT4G29310, AT4G30040, AT4G33660, AT4G33970, AT4G34500, AT4G35320, AT4G36510, AT4G37690, AT4G37700, AT4G38140, AT4G38340, AT4G38405, AT4G39760, AT4G39795, AT5G01110, AT5G01170, AT5G01849, AT5G01880, AT5G02330, AT5G02870, AT5G03030, AT5G03380, AT5G03795,
AT5G03890, AT5G05090, AT5G05250, AT5G05790, AT5G07730, AT5G09430, AT5G09800, AT5G11550, AT5G11570, AT5G11620, AT5G12000, AT5G12100, AT5G12940, AT5G13030, AT5G14230, AT5G14440, AT5G16550, AT5G17070, AT5G17500, AT5G19090, AT5G23212, AT5G24070, AT5G24600, AT5G24820, AT5G27690,
AT5G27990, AT5G28300, AT5G31804, AT5G34868, AT5G35090, AT5G35660, AT5G35760, AT5G35830, AT5G36210, AT5G38300, AT5G38720, AT5G38820, AT5G40316, AT5G40460, AT5G41190, AT5G41940, AT5G42635, AT5G43020, AT5G44040, AT5G44060, AT5G44220, AT5G44260, AT5G44570, AT5G46080, AT5G47030,
AT5G47090, AT5G50830, AT5G51440, AT5G51800, AT5G51920, AT5G52970, AT5G53270, AT5G54210, AT5G54630, AT5G57070, AT5G57123, AT5G57310, AT5G58020, AT5G58210, AT5G58680, AT5G60460, AT5G60800, AT5G61350, AT5G61412, AT5G61570, AT5G61880, AT5G62210, AT5G62720, AT5G64230, AT5G65300,
AT5G65305, AT5G65530, AT5G67000, AT5G67010, AtIPCS3, ATL5, ATPMEPCRD, ATRER1C1, ATZW10, BAG1, BEH1, BEN1, BETA-VPE, BGLU29, BLH2, BON2, BPM1, BPM2, BSK7, BT3, C/VIF2, CAK4, CAT6, CCR1, CESA1,
CHLM, CHX21, CINV1, CIPK12, CLPS5, CLT3, COL4, CRF8, CSI1, CSLC04, CSP41A, CYCP1;1, CYP702A8, CYP82G1, CYP84A4, CYP86A2, CYP94D1, DAD1, DAW1, DCL1, DEAR2, DEAR3, DGR2, DHAR3, DHS1,
DPA4, E2F3, ELC-Like, EMB2730, EMB2795, ENODL16, ERD3, ERF11, ERF3, ERF53, ETFBETA, EXO70H7, EXPB1, FCLY, FH4, FH6, FH8, FLA1, FRS2, FTRA1, GAD3, GATA9, GAUT15, GH9B8, GIK,
GolS1, GPAT2, GRP-3, GRP2, GRP23, GRP7, GSL05, GSTU6, GT18, GYRA, HA2, HAM1, HAT1, HB25, HB33, HCA2, HDA9, HEC3, HIP1, HKL3, HLS1, HON4, HPR3, HRS1, HSF1,
HVA22D, HVA22E, HXK2, IDD1, IDD12, IDL5, iqd15, IQD23, IRX15-L, KCO5, KEG, KNAT4, LAC1, LAC10, LARP1c, LBD11, LGO, LGT9, LHCB2.2, LHCB4.2, LKP2, LRX3, MAP65-8, MAP70-1, MAPKKK15,
MAPR3, MCM4, MCT2, MGT4, MIND, MIR166g, MKK9, MKS1, MSL3, MTHFR2, MTO1, MUR3, MYB0, MYB120, MYB5, MYB73, MYB97, MYBR1, NAC073, NAC076, NAC089, NAGS1, NCED9, NDL2, NHD1,
NIMIN-2, NIP6;1, NP3, NRT2.5, NTT, NVL, OFP1, OFP12, OMR1, OPR2, OPS, P1R3, PAB8, PAO3, PAP25, PDC3, PDE331, PERK13, PERK14, PFK5, PGA4, PGDH, PGL34, PGPS2, PGSIP4,
PHOS34, PHOT1, PHS1, PHT1;6, PIF4, PIN4, PIP2A, PIP2B, PLA-I{beta]2, PLP8, PME38, PME61, PMT5, pPLAIIIbeta, PPOX, PPX1, PRA1.G1, PRHA, PRP4, PRS3, PRX52, PTAC13, PYL2, PYL7, QUA1,
QWRF2, RABA6b, RAP2.1, RAP2.10, RBL3, RBP47C', RCF3, RKF3, RKP, RLK902, ROF1, ROH1, RP1, RP2, RPSAb, RR20, RTFL9, RUP2, RWA2, SAM-2, SCO3, SFC, SK19, sks10, sks3,
sks4, SLK1, smB, SMT2, SOL1, SPL15, SR1, SS3, SUVR2, SYP61, TBL41, TCP14, TCP4, TIM13, TIP, TIP2, TLP11, TLP7, TRM25, TTL1, U11/U12-31K, UCC3, UGT71C1, UGT71C2, UGT84A3,
UGT89B1, UMAMIT43-psi, UPL2, VLN3, WAG1, WDR5a, WIP4, WOX13, WRKY18, WRKY3, XIB, XTH8, YAB3, YUC1, YUC6, ZFWD1
